Organism: Homo sapiens
Source: Alliance of Genome Resources disease annotations
Evidence codes: IAGP association of genotype and phenotype

Associated genes (1):
- COL6A3 (collagen type VI alpha 3 chain): implicated, IAGP

Disease: Bethlem myopathy 1C
A Bethlem myopathy that has material basis in heterozygous, compound heterozygous, or homozygous mutation in the COL6A3 gene on chromosome 2q37.
Identifier: DOID:0061200
Synonyms: BTHLM1C
Parent terms: is a Bethlem myopathy; is a autosomal dominant disease; is a autosomal recessive disease
